Organism: Nakaseomyces glabratus CBS 138
Source: Candida Genome Database phenotype annotations

Genes whose perturbation gives this phenotype (1):
- SKN7 (kinase-regulated stress-responsive transcription factor SKN7): null, haploid, classical genetics PMID:19693686

Phenotype: oxidative stress resistance (hydrogen peroxide)
Parent terms: is a oxidative stress resistance
